GO term: error-free translesion synthesis
Species: Bos taurus
Database: Gene Ontology annotations
Description: The conversion of DNA-damage induced single-stranded gaps into large molecular weight DNA after replication by using a specialized DNA polymerase or replication complex to insert a defined nucleotide across the lesion. This process does not remove the replication-blocking lesions but does not causes an increase in the endogenous mutation level. For S. cerevisiae, RAD30 encodes DNA polymerase eta, which incorporates two adenines. When incorporated across a thymine-thymine dimer, it does not increase the endogenous mutation level.
Identifier: GO:0070987
Parent terms: is a translesion synthesis
Aspect: biological process
Evidence codes: IEA electronic annotation; ISS sequence or structural similarity

Genes annotated directly (1):
- POLD1 (DNA polymerase delta 1, catalytic subunit): involved in, IEA; ISS
